Structure: ILsoL
Species: Caenorhabditis elegans
Database: Alliance of Genome Resources curated wild-type expression
Description: Inner labial socket
Identifier: WBbt:0004518
Parent terms: is a IL socket cell; part of IL sensillum left; part of anterior ganglion (ant)

Genes expressed here (12):
- dpy-31 (Zinc metalloproteinase dpy-31): (Nematoda Life Stage, in situ reporter) PMID:20109220
- ets-4 (Transcription factor ets-4): (Nematoda Life Stage, in situ reporter) PMID:11175356
- inx-12 (Innexin-12): (Nematoda Life Stage, in situ reporter) PMID:19621339
- inx-13 (Innexin): (Nematoda Life Stage, in situ reporter) PMID:19621339
- inx-5 (Innexin-5): (Nematoda Life Stage, in situ reporter) PMID:19621339
- inx-8 (Innexin-8): (Nematoda Life Stage, in situ reporter) PMID:19621339
- itx-1 (InTestinal NeureXin-like): (Nematoda Life Stage, in situ reporter) PMID:21055481
- lev-8 (AcetylCholine Receptor): (Nematoda Life Stage, in situ reporter) PMID:15773900
- npr-10 (G-protein coupled receptors family 1 profile domain-containing protein): (Nematoda Life Stage, in situ reporter) PMID:34465863
- pnc-1 (nicotinamidase): (Nematoda Life Stage, in situ reporter) PMID:24753121
- ptr-10 (SSD domain-containing protein): (Nematoda Life Stage, in situ reporter) PMID:18508862
- wrt-6 (Warthog protein 6 N-product): (Nematoda Life Stage, in situ reporter) PMID:10523520
